# ephrin receptor activity

Organism: Homo sapiens
Source: Gene Ontology annotations
Aspect: molecular function
Evidence codes: IDA direct assay; IEA electronic annotation; ISS sequence or structural similarity; TAS traceable author statement

Combining with an ephrin receptor ligand to initiate a change in cell activity.

Genes annotated directly (9):
- EPHB4 (EPH receptor B4): enables, IDA PMID:12734395; IDA PMID:15930280; IDA PMID:16867992; IDA (has input RASA1; directly positively regulates GTPase activator activity) PMID:22555806; 2 more
- EPHB3 (EPH receptor B3): enables, IDA PMID:15536074; IDA PMID:8397371; IEA
- EPHA4 (EPH receptor A4): enables, IDA PMID:12775584; IDA PMID:19836338; IEA
- EPHA1 (EPH receptor A1): enables, IDA PMID:12775584; IEA
- EPHA3 (EPH receptor A3): enables, IDA PMID:11519828; IEA
- EPHA5 (EPH receptor A5): enables, IDA PMID:7748564; IEA; ISS
- EPHA8 (EPH receptor A8): enables, IEA; ISS
- EPHA2 (EPH receptor A2): enables, IDA PMID:10655584; IDA PMID:19525919; IEA
- EPHB6 (EPH receptor B6): enables, TAS PMID:10984508

Genes annotated directly: enables, IEA (4):
- EPHA6 (EPH receptor A6)
- EPHB1 (EPH receptor B1)
- EPHB2 (EPH receptor B2)
- EPHA7 (EPH receptor A7)

Further genes annotated to more specific terms (5):
- NTRK1 (neurotrophic receptor tyrosine kinase 1)
- EPHA10 (EPH receptor A10)
- EFNB3 (ephrin B3)
- EFNA4 (ephrin A4)
- EFNA3 (ephrin A3)

Identifier: GO:0005003
Synonyms: Eph receptor activity
Parent terms: is a transmembrane receptor protein tyrosine kinase activity
Child terms with annotated genes: GPI-linked ephrin receptor activity (6); transmembrane-ephrin receptor activity (15)
